Organism: Homo sapiens
Source: DisGeNET, curated associations
Class: Neoplastic Process

Associated genes (30):
- BRCA1 (BRCA1 DNA repair associated): score 0.50; CGI; 0 papers
- BRCA2 (BRCA2 DNA repair associated): score 0.50; CGI; 0 papers
- STK11 (serine/threonine kinase 11): score 0.50; CGI, UNIPROT; 0 papers
- TP53 (tumor protein p53): score 0.50; CGI; 0 papers
- RRAS2 (RAS related 2): score 0.50; CGI, GENOMICS_ENGLAND; 0 papers
- KRAS (KRas proto-oncogene, GTPase): score 0.47; CGI; 0 papers
- PTEN (phosphatase and tensin homolog): score 0.46; CGI; 0 papers
- ERBB2 (erb-b2 receptor tyrosine kinase 2): score 0.40; CGI; 0 papers
- ESR1 (estrogen receptor 1): score 0.36; CGI; 0 papers
- PIK3CA (phosphatidylinositol-4,5-bisphosphate 3-kinase catalytic subunit alpha): score 0.36; CGI; 0 papers
- BRAF (B-Raf proto-oncogene, serine/threonine kinase): score 0.34; CGI; 0 papers
- CTNNB1 (catenin beta 1): score 0.34; CGI; 0 papers
- AKT1 (AKT serine/threonine kinase 1): score 0.33; CGI; 0 papers
- CCNE1 (cyclin E1): score 0.33; CGI; 0 papers
- CDK12 (cyclin dependent kinase 12): score 0.33; CGI; 0 papers
- MLH1 (mutL homolog 1): score 0.32; CGI; 0 papers
- MSH2 (mutS homolog 2): score 0.32; CGI; 0 papers
- AKT2 (AKT serine/threonine kinase 2): score 0.31; CGI; 0 papers
- CDH1 (cadherin 1): score 0.31; UNIPROT; 0 papers
- RNF43 (ring finger protein 43): score 0.31; CGI; 0 papers
- ATR (ATR checkpoint kinase): score 0.30; CGI; 0 papers
- ERCC4 (ERCC excision repair 4, endonuclease catalytic subunit): score 0.30; CGI; 0 papers
- ERCC6 (ERCC excision repair 6, chromatin remodeling factor): score 0.30; CGI; 0 papers
- MSH6 (mutS homolog 6): score 0.30; CGI; 0 papers
- OPCML (opioid binding protein/cell adhesion molecule like): score 0.30; CGI; 0 papers
- PIK3R1 (phosphoinositide-3-kinase regulatory subunit 1): score 0.30; CGI; 0 papers
- PMS1 (PMS1 homolog 1, mismatch repair system component): score 0.30; CGI; 0 papers
- PMS2 (PMS1 homolog 2, mismatch repair system component): score 0.30; CGI; 0 papers
- MAP2K1 (mitogen-activated protein kinase kinase 1): score 0.30; CGI; 0 papers
- SMARCA4 (SWI/SNF related BAF chromatin remodeling complex subunit ATPase 4): score 0.30; CGI; 0 papers

Disease: Ovarian Carcinoma
UMLS: C0029925
